absent tarsus bones
Mus musculus, Mouse Genome Informatics, Mammalian Phenotype annotations of single-gene genotypes

absence of the eight bones of the instep of the paw/foot: tibiale, talus, calcaneus, navicular, 3 cuneiform, and cuboid bones

Identifier: MP:0009729
Synonyms: absent tarsal bones
Parent terms: is a abnormal tarsal bone morphology

Genes whose perturbation gives this phenotype (2):
- Glce (glucuronyl C5-epimerase): Glce<tm1Jpli>/Glce<tm1Jpli> PMID:12788935
- Tbx3 (T-box 3): Tbx3<tm2.1Moon>/Tbx3<tm2.1Moon> PMID:22203979
